histone H3K4me3 reader activity
Homo sapiens, Gene Ontology annotations

A histone reader that recognizes a histone H3 trimethylated at lysine 4.

Identifier: GO:0140002
Parent terms: is a histone H3 reader activity
Aspect: molecular function
Evidence codes: IBA biological aspect of ancestor; IDA direct assay; IEA electronic annotation; IMP mutant phenotype; ISS sequence or structural similarity

Genes annotated directly (26):
- CHD1 (chromodomain helicase DNA binding protein 1): enables, IDA PMID:21029866
- CHD8 (chromodomain helicase DNA binding protein 8): enables, IDA PMID:17938208
- CXXC1 (CXXC finger protein 1): enables, IEA
- ING1 (inhibitor of growth family member 1): enables, IDA PMID:16728974; IBA; IEA
- ING2 (inhibitor of growth family member 2): enables, IDA PMID:16728974; IBA; IEA
- ING3 (inhibitor of growth family member 3): enables, IDA PMID:16728974; IDA PMID:19154204; IBA; IEA
- ING4 (inhibitor of growth family member 4): enables, IDA PMID:16728974; IBA; IEA
- ING5 (inhibitor of growth family member 5): enables, IDA PMID:16728974; IBA; IEA
- KMT2E (lysine methyltransferase 2E (inactive)): enables, IMP PMID:23798402; IDA PMID:24130829
- MORC3 (MORC family CW-type zinc finger 3): enables, IDA PMID:26933034; IBA; IEA
- MORC4 (MORC family CW-type zinc finger 4): enables, IDA PMID:26933034; IBA; IEA
- PHF1 (PHD finger protein 1): enables, IDA PMID:23142980
- PHF19 (PHD finger protein 19): enables, IEA
- PHF2 (PHD finger protein 2): enables, IDA PMID:20129925; IDA PMID:21167174; IEA
- PHF8 (PHD finger protein 8): enables, IDA PMID:20208542; IDA PMID:20346720; IDA PMID:20622854; IDA PMID:21029866; 1 more
- PYGO1 (pygopus family PHD finger 1): enables, IDA PMID:18498752
- RAG2 (recombination activating 2): enables, ISS; IEA
- SGF29 (SAGA complex associated factor 29): enables, IDA PMID:26421618
- SPIN1 (spindlin 1): enables, IDA PMID:21029866; IDA PMID:21960006; IDA PMID:23077255; IDA PMID:24589551; 3 more
- SPIN2A (spindlin family member 2A): enables, IDA PMID:29061846; IBA; IEA
- SPIN2B (spindlin family member 2B): enables, IDA PMID:29061846; IBA; IEA
- SPIN3 (spindlin family member 3): enables, IDA PMID:29061846; IBA; IEA
- SPIN4 (spindlin family member 4): enables, IDA PMID:29061846; IBA; IEA
- TAF3 (TATA-box binding protein associated factor 3): enables, IDA PMID:17884155
- ZCWPW1 (zinc finger CW-type and PWWP domain containing 1): enables, IMP PMID:20826339; ISS (part of testis)
- ZCWPW2 (zinc finger CW-type and PWWP domain containing 2): enables, IDA PMID:26933034
